Gene set: KCNF1
Species: Homo sapiens
Database: Harmonizome dataset Pathway Commons Protein-Protein Interactions
Description: potassium channel, voltage gated modifier subfamily F, member 1. Voltage-gated potassium (Kv) channels represent the most complex class of voltage-gated ion channels from both functional and structural standpoints. Their diverse functions include regulating neurotransmitter release, heart rate, insulin secretion, neuronal excitability, epithelial electrolyte transport, smooth muscle contraction, and cell volume. This gene encodes a member of the potassium channel, voltage-gated, subfamily F. This gene is intronless and expressed in all tissues tested, including the heart, skeletal muscle, brain, kidney, and pancreas. [provided by RefSeq, Jul 2008] (NCBI Entrez Gene Database, 3754)
Link: http://www.ncbi.nlm.nih.gov/gene/3754
Set type: interacting protein
Association: protein-protein associations from low-throughput or high-throughput protein-protein interaction data
Measurement: association by data aggregation

Genes (5):
- KCNG3 (potassium voltage-gated channel modifier subfamily G member 3)
- OPRM1 (opioid receptor mu 1)
- KCNV2 (potassium voltage-gated channel modifier subfamily V member 2)
- KCNH1 (potassium voltage-gated channel subfamily H member 1)
- KCNG4 (potassium voltage-gated channel modifier subfamily G member 4)
